# lymphopenia

Organism: Danio rerio
Source: Alliance of Genome Resources disease annotations
Evidence codes: IEA electronic annotation

A leukopenia that is the condition of having an abnormally low level of lymphocytes in the blood.

Associated genes (15):
- apcs (amyloid P component, serum): implicated via orthology, IEA based on CRP (Hsa)
- ccl27b (C-C motif chemokine ligand 27b): marker via orthology, IEA based on Ccl28 (Rno)
- crp3 (C-reactive protein 3): implicated via orthology, IEA based on CRP (Hsa)
- crp4 (C-reactive protein 4): implicated via orthology, IEA based on CRP (Hsa)
- crp5 (c-reactive protein, pentraxin-related 5): implicated via orthology, IEA based on CRP (Hsa)
- crp6 (C-reactive protein 6): implicated via orthology, IEA based on CRP (Hsa)
- crp7 (C-reactive protein 7): implicated via orthology, IEA based on CRP (Hsa)
- csf1ra (colony stimulating factor 1 receptor, a): implicated via orthology, IEA based on Csf1r (Rno)
- csf1rb (colony stimulating factor 1 receptor, b): implicated via orthology, IEA based on Csf1r (Rno)
- ednrba (endothelin receptor type Ba): implicated via orthology, IEA based on Ednrb (Rno)
- ednrbb (endothelin receptor type Bb): implicated via orthology, IEA based on Ednrb (Rno)
- si:dkey-1h24.6 (si:dkey-1h24.6): implicated via orthology, IEA based on Cd28 (Rno)
- themis (thymocyte selection associated): implicated via orthology, IEA based on Themis (Rno)
- tnfa (tumor necrosis factor a (TNF superfamily, member 2)): marker via orthology, IEA based on TNF (Hsa)
- tnfb (tumor necrosis factor b (TNF superfamily, member 2)): marker via orthology, IEA based on TNF (Hsa)

Further genes annotated to more specific terms (8):
- foxp3b (forkhead box P3b)
- magt1 (magnesium transporter 1)
- wipf1b (WAS/WASL interacting protein family, member 1b)
- wipf1a (WAS/WASL interacting protein family, member 1a)
- washc4 (WASH complex subunit 4)
- foxp3a (forkhead box P3a)
- wasa (WASP actin nucleation promoting factor a)
- wasb (WASP actin nucleation promoting factor b)

Identifier: DOID:614
Synonyms: DECREASED TOTAL LYMPHOCYTE COUNT; lymphocytopenia; lymphocytopenias; lymphopenias
Parent terms: is a primary immunodeficiency disease; is a leukopenia
Child terms with annotated genes: X-linked immunodeficiency with magnesium defect, Epstein-Barr virus infection, and neoplasia (1); Wiskott-Aldrich syndrome (7)
